Disease: combined oxidative phosphorylation defect type 13
Species: Homo sapiens
Database: GenCC gene-disease validity submissions
Identifier: MONDO:0013977

Genes (1):
- PNPT1 (polyribonucleotide nucleotidyltransferase 1): strong (autosomal recessive, Ambry Genetics); strong (autosomal recessive, Labcorp Genetics (formerly Invitae)) PMID:2775903 PMID:23084290; definitive (autosomal recessive, G2P) PMID:23084291; strong (autosomal dominant, PanelApp Australia) PMID:28594066 PMID:28645153; 1 more
